cell chemotaxis
Homo sapiens, Harmonizome dataset GO Biological Process Annotations 2025

The directed movement of a motile cell guided by a specific chemical concentration gradient. Movement may be towards a higher concentration (positive chemotaxis) or towards a lower concentration (negative chemotaxis). (Gene Ontology, GO_0060326)

Link: http://amigo.geneontology.org/amigo/term/GO:0060326
Set type: biological process
Association: gene-biological process associations from curated gene annotations
Measurement: association by literature curation

Genes (79):
- PIP5K1A (phosphatidylinositol-4-phosphate 5-kinase type 1 alpha)
- ACKR2 (atypical chemokine receptor 2)
- CCN3 (cellular communication network factor 3)
- CCRL2 (C-C motif chemokine receptor like 2)
- AGTR1 (angiotensin II receptor type 1)
- PRKCD (protein kinase C delta)
- PRKCQ (protein kinase C theta)
- HMGB2 (high mobility group box 2)
- DEFB130B (defensin beta 130B)
- CCL21 (C-C motif chemokine ligand 21)
- CCR2 (C-C motif chemokine receptor 2)
- CXCR3 (C-X-C motif chemokine receptor 3)
- PLXNB3 (plexin B3)
- CCR6 (C-C motif chemokine receptor 6)
- CCL3L1 (C-C motif chemokine ligand 3 like 1)
- RNASE1 (ribonuclease A family member 1, pancreatic)
- VEGFA (vascular endothelial growth factor A)
- DEFB103A (defensin beta 103A)
- ACKR4 (atypical chemokine receptor 4)
- CCR5 (C-C motif chemokine receptor 5)
- CCL15 (C-C motif chemokine ligand 15)
- PIGU (phosphatidylinositol glycan anchor biosynthesis class U)
- EPHA2 (EPH receptor A2)
- EPHB1 (EPH receptor B1)
- DEFB114 (defensin beta 114)
- DEFB110 (defensin beta 110)
- RHOG (ras homolog family member G)
- CX3CL1 (C-X3-C motif chemokine ligand 1)
- CCR7 (C-C motif chemokine receptor 7)
- BIN2 (bridging integrator 2)
- XCL1 (X-C motif chemokine ligand 1)
- NR4A1 (nuclear receptor subfamily 4 group A member 1)
- CCL25 (C-C motif chemokine ligand 25)
- CCR8 (C-C motif chemokine receptor 8)
- CNOT6 (CCR4-NOT transcription complex subunit 6)
- NRP1 (neuropilin 1)
- NCOA3 (nuclear receptor coactivator 3)
- DEFB130A (defensin beta 130A)
- CXCR5 (C-X-C motif chemokine receptor 5)
- PDGFB (platelet derived growth factor subunit B)
- CCL14 (C-C motif chemokine ligand 14)
- ABCC1 (ATP binding cassette subfamily C member 1 (ABCC1 blood group))
- PDGFRB (platelet derived growth factor receptor beta)
- CXCR6 (C-X-C motif chemokine receptor 6)
- CCR9 (C-C motif chemokine receptor 9)
- DEFB4A (defensin beta 4A)
- RAB13 (RAB13, member RAS oncogene family)
- LEF1 (lymphoid enhancer binding factor 1)
- CCR3 (C-C motif chemokine receptor 3)
- ENG (endoglin)
- HBEGF (heparin binding EGF like growth factor)
- BCAR1 (BCAR1 scaffold protein, Cas family member)
- ARRB2 (arrestin beta 2)
- CXCL12 (C-X-C motif chemokine ligand 12)
- ARHGEF16 (Rho guanine nucleotide exchange factor 16)
- CCL28 (C-C motif chemokine ligand 28)
- CCL23 (C-C motif chemokine ligand 23)
- PLEKHG5 (pleckstrin homology and RhoGEF domain containing G5)
- CCL18 (C-C motif chemokine ligand 18)
- LPAR1 (lysophosphatidic acid receptor 1)
- ELMO2 (engulfment and cell motility 2)
- PARVA (parvin alpha)
- SEMA5A (semaphorin 5A)
- CCR1 (C-C motif chemokine receptor 1)
- CXCR4 (C-X-C motif chemokine receptor 4)
- CCL3 (C-C motif chemokine ligand 3)
- EGR3 (early growth response 3)
- AZU1 (azurocidin 1)
- XCR1 (X-C motif chemokine receptor 1)
- CX3CR1 (C-X3-C motif chemokine receptor 1)
- CCL20 (C-C motif chemokine ligand 20)
- SOS1 (SOS Ras/Rac guanine nucleotide exchange factor 1)
- KIT (KIT proto-oncogene, receptor tyrosine kinase)
- HOXB9 (homeobox B9)
- ACKR3 (atypical chemokine receptor 3)
- CORO1B (coronin 1B)
- XCL2 (X-C motif chemokine ligand 2)
- DEFB109B (defensin beta 109B)
- DOCK4 (dedicator of cytokinesis 4)
